# amino acid transport

Organism: Mus musculus
Source: Gene Ontology annotations
Aspect: biological process
Evidence codes: IBA biological aspect of ancestor; IDA direct assay; IEA electronic annotation; IMP mutant phenotype; ISA sequence alignment; ISO sequence orthology

The directed movement of amino acids, organic acids containing one or more amino substituents, into, out of or within a cell, or between cells, by means of some agent such as a transporter or pore.

Genes annotated directly (14):
- AU018091 (expressed sequence AU018091): involved in, IEA; IBA
- Cln3 (CLN3 lysosomal/endosomal transmembrane protein, battenin): acts upstream of or within, IMP (occurs in optic nerve) PMID:16412658 | involved in, IBA; IEA
- Lrp5 (low density lipoprotein receptor-related protein 5): acts upstream of or within, IMP PMID:22272305
- Myc (Myc proto-oncogene, bHLH transcription factor): involved in, ISO
- Slc38a2 (solute carrier family 38, member 2): acts upstream of or within, IDA PMID:17003038 | involved in, IEA; ISO
- Slc3a1 (solute carrier family 3, member 1): involved in, IBA; ISO; IEA
- Slc6a20a (solute carrier family 6 (neurotransmitter transporter), member 20A): involved in, IDA PMID:15689184; ISO
- Slc6a20b (solute carrier family 6 (neurotransmitter transporter), member 20B): involved in, ISO
- Slc7a12 (solute carrier family 7 (cationic amino acid transporter, y+ system), member 12): acts upstream of or within, IDA PMID:11591708
- Slc7a15 (solute carrier family 7 (cationic amino acid transporter, y+ system), member 15): acts upstream of or within, IDA PMID:15757906
- Slc7a3 (solute carrier family 7 (cationic amino acid transporter, y+ system), member 3): involved in, IEA; IBA
- Slc7a8 (solute carrier family 7 (cationic amino acid transporter, y+ system), member 8): acts upstream of or within, ISA PMID:10610726 | involved in, IEA; ISO
- Slc7a9 (solute carrier family 7 (cationic amino acid transporter, y+ system), member 9): involved in, ISO; IEA
- Slco5a1 (solute carrier organic anion transporter family, member 5A1): involved in, IEA; ISO

Genes annotated directly: involved in, IBA (14):
- Slc6a1 (solute carrier family 6 (neurotransmitter transporter, GABA), member 1)
- Slc6a11 (solute carrier family 6 (neurotransmitter transporter, GABA), member 11)
- Slc6a12 (solute carrier family 6 (neurotransmitter transporter, betaine/GABA), member 12)
- Slc6a13 (solute carrier family 6 (neurotransmitter transporter, GABA), member 13)
- Slc6a16 (solute carrier family 6, member 16)
- Slc6a18 (solute carrier family 6 (neurotransmitter transporter), member 18)
- Slc6a2 (solute carrier family 6 (neurotransmitter transporter, noradrenalin), member 2)
- Slc6a21 (solute carrier family 6 member 21)
- Slc6a3 (solute carrier family 6 (neurotransmitter transporter, dopamine), member 3)
- Slc6a4 (solute carrier family 6 (neurotransmitter transporter, serotonin), member 4)
- Slc6a6 (solute carrier family 6 (neurotransmitter transporter, taurine), member 6)
- Slc6a8 (solute carrier family 6 (neurotransmitter transporter, creatine), member 8)
- Slc7a14 (solute carrier family 7 (cationic amino acid transporter, y+ system), member 14)
- Slc7a4 (solute carrier family 7 (cationic amino acid transporter, y+ system), member 4)

Genes annotated directly: involved in, IEA (5):
- Slc3a2 (solute carrier family 3 (activators of dibasic and neutral amino acid transport), member 2)
- Slc7a1 (solute carrier family 7 (cationic amino acid transporter, y+ system), member 1)
- Slc7a11 (solute carrier family 7 (cationic amino acid transporter, y+ system), member 11)
- Slc7a2 (solute carrier family 7 (cationic amino acid transporter, y+ system), member 2)
- Slc7a5 (solute carrier family 7 (cationic amino acid transporter, y+ system), member 5)

Shown not to apply (1):
- Pdpn (podoplanin): involved in, IDA PMID:12032185

Further genes annotated to more specific terms (115):
Abcc8 Ace2 Apba1 Arl6ip5 Bdnf Best1 Cacna1a Cacnb4 Cln8 Cltrn Crh Ctns Epm2a Gfap Gipc1 Gja1 Gnat2 Grik1 Grm1 Grm2 Kcnj10 Kcnj8 Kcnk1 Kcnk2 Llgl2
Lrrc8a Lrrc8b Lrrc8c Lrrc8d Lrrc8e Mfsd12 Myo6 Nat3 Nf1 Nfe2l1 Nfkbie Nherf1 Ntrk2 Ntsr1 Pak1 Pianp Pnoc Prkcd Psen1 Sfxn1 Sfxn2 Sfxn3 Slc11a1 Slc13a3 Slc15a4
Slc16a10 Slc16a2 Slc17a6 Slc17a7 Slc17a8 Slc1a1 Slc1a2 Slc1a3 Slc1a4 Slc1a5 Slc1a6 Slc1a7 Slc22a2 Slc22a4 Slc25a12 Slc25a13 Slc25a15 Slc25a18 Slc25a2 Slc25a22 Slc25a26 Slc25a29 Slc25a38 Slc25a45 Slc32a1
Slc36a1 Slc36a2 Slc36a3 Slc36a4 Slc38a1 Slc38a10 Slc38a11 Slc38a3 Slc38a4 Slc38a5 Slc38a6 Slc38a7 Slc38a8 Slc38a9 Slc43a1 Slc43a2 Slc47a1 Slc47a2 Slc66a1 Slc6a14 Slc6a15 Slc6a17 Slc6a19 Slc6a5 Slc6a7
Slc6a9 Slc7a10 Slc7a13 Slc7a6 Slc7a7 Slco3a1 Tmem44 Trpc4 Trpv1 Tspo2 Ttyh1 Ttyh2 Ttyh3 Ucp2 Vps54

Identifier: GO:0006865
Parent terms: is a transport
Child terms with annotated genes: amino acid transmembrane transport (106); acidic amino acid transport (63); basic amino acid transport (23); neutral amino acid transport (55); L-amino acid transport (93); gamma-aminobutyric acid transport (20); methionine transport (3); ornithine transport (7); tryptophan transport (7); hydroxyproline transport (1); D-amino acid transport (8); amino acid import (2); amino acid neurotransmitter reuptake (3)
